Transcription factor: SPIB (Spi-B transcription factor)
Species: Homo sapiens
Database: ChEA3 tissue library, skin
Content: genes co-expressed with the factor in samples of this tissue

Co-expressed genes (300):
HAMP TMEM266 FRRS1L SCIMP CTD-2521M24.4 ZNF713 AC110926.4 C5AR2 MEFV SLC26A8 RP11-586D19.1 TCF23 NLRP12 AC016712.1 ATP1A4 CEACAM22P FCAR NPFFR1 MORN3 MRPS17P1 BCL2L15 ADGRD2 IL12RB1 MYT1L ABHD1
STMND1 ZNF556 RPS6P20 CFAP97D1 SVOP F2RL3 ZNF382 PSPN KCNG4 AP006285.1 AP006285.2 SAG CYP1A2 CYP3A43 PDE4C TERB1 AC156455.2 RP11-307A17.2 CA5A IZUMO2 PTGES3L NCMAP YWHAQP5 RP11-169L17.3 TPTE2P2
ZBTB8B CTRC RP11-229P13.2 RP11-566K19.12 ZNF835 ZIM3 NIBAN3 VSIG1 HCAR1 POLN CCDC198 TSLIG3C SULT2A1 BEND2 TLR10 TMEM105 CLNK RP11-77H9.1 CABP4 LY9 CTC-281F24.3 PDCD6IPP2 PLEKHD1 FCRL2 WDR31
PTCHD1 CFAP74 CTCFL LINC03042 ZNF843 ACBD7 CATSPERG C2orf92 KIF6 PDZD7 USHBP1 CDC20B KCTD19 ASB18 DAND5 DACT3 ZNF785 CRX RP11-270M14.1 FFAR4 ZNF674 MSANTD1 RP11-809N15.3 ZNF554 LILRB1
IYD AP4S1 SLC36A2 SLAMF6 PPP5D1P SLC28A2 KCNA7 SMIM31 LILRA2 DGKB RP11-124D2.7 RP11-58E21.1 MDS2 BNIP3P28 SLC52A1 HMGB1P39 NUGGC TRIM73 RHBG ZNF169 TMEM213 ZNF383 KCNK3 TMEM145 A1BG
HMGB1P8 AC073065.3 RASGRP3 RP11-346I3.2 KLB MTCO1P25 PRAM1 SRARP FAM227A GP2 PNLIPRP1 IZUMO1 ELOCP33 OR51E2 SLC11A1 C2orf81 ANKRD62 ACOXL NMNAT1 AC111200.2 MOBP SYT5 PDE6B PRR19 CYP17A1
RP11-153I24.5 RP11-624J6.2 VENTXP4 ZNF793 CMB9-22P13.1 RP11-804M7.1 ZNF620 TTC16 RP5-1000K24.2 ARL11 SLC13A5 LGSN CDH17 LRRC74B KIR3DX1 WDR97 TMEM130 MYCBPAP RP11-1016B18.1 C8orf34 AGBL4 CHST6 AC009967.3 WNT9B CTB-134H23.3
ZNF665 RP11-339B9.1 TMEM78 AARD PRR27 ZNF774 CD22 PKD1L2 RP11-44F14.1 MRLN TLCD3B SCN3B ONECUT3 ST18 RP11-15G8.1 RP11-286N22.8 SIGLEC11 FAM153CP C5AR1 ABCC6 C1orf167 ATP6V0D2 SPMIP5 AMD1P4 SPACA6
AL354828.2 DNAJC5B RHOH RBM22P2 TASL GOLGA6L22 ACTG1P9 LRRC36 EXD1 RP11-333E13.4 SLC14A2 LRRD1 CFAP92 DFFB VENTX DIRAS2 FBXW10 PDE6A CASP16P GALR1 DRAXIN AGXT MTFMT PLA2G2C ADAM29
GPR82 SIDT1 KLRK1 STRC CDH18 ADGRG2 GRM6 CHRNB4 SEC14L4 P2RX5-TAX1BP3 RP11-483G21.3 ZNF396 AC005176.2 FBXO24 PABIR3 HRH4 CCDC62 LAIR1 FLT3LG CATIP OTUD6A AC019109.1 SNX29P2 SLC19A3 CHRNA7
TMEM236 FRMPD3 CAPS CTB-167G5.6 RP11-551L14.4 RPLP0P2 OLA1P3 SIGLEC8 ADRA1A PYHIN1 RP1-217P22.2 PRND GFI1B NOS2P3 PRSS40A DHODH TBXA2R ZNF385C LILRA6 HAP1 MKRN9P ZNF969P ZNF557 FBXL18 IAPP
RSPH10B2 MTND4P30 ST8SIA5 KCNE1 NYAP2 NWD1 HSD17B13 FFAR2 KRTAP9-6 TNFSF14 KLF2P4 BRDT TMEM191C WFDC8 RP11-583F2.1 CCNB3P1 AC105339.1 ZNF766 TMPRSS11BNL GTF2IRD2 TAS2R4 DMBT1L1 NAP1L6P CDH7 SNTG1
